Disease: developmental and epileptic encephalopathy 94
Species: Homo sapiens
Database: Rat Genome Database disease ontology annotations
Description: A developmental and epileptic encephalopathy characterized by onset of multiple seizure types in the first few years of life and associated with poor prognosis and that has material basis in heterozygous mutation in the CHD2 gene on chromosome 15q26.
Identifier: DOID:0081325
Synonyms: CHD2-related disorder; DEE94
Parent terms: is a developmental and epileptic encephalopathy
Evidence codes: IAGP association of genotype and phenotype

Genes annotated directly (2):
- CHD2 (chromodomain helicase DNA binding protein 2): IAGP from ClinVar; IAGP from OMIM; IAGP from ClinVar PMID:16199547; 18 more
- SLC6A1 (solute carrier family 6 member 1): IAGP from ClinVar PMID:25741868
